LS1034
Homo sapiens, Enrichr library DepMap WG CRISPR Screens Sanger CellLines 2019

Set type: genes whose CRISPR knockout reduces the fitness of a cancer cell line
Resource: https://depmap.org/

Genes (199):
CCDC82, UQCRQ, ELP2, CDS2, PFN1, ZNF273, EIF3H, SMG7, WDR48, ARL13B, TMEM123, SSX3, UBE2N, C12orf71, CNOT9, RAB10, TRIM48, GNAQ, SNX13, PLEC, ARL14EPL, SPATA31A6, ZNF486, TMSB4Y, ZNF790,
BTLA, MAP3K7, GLUL, HSP90B1, SNAP23, CHMP5, RB1CC1, DEFB129, VPS37A, ZNF320, NDUFAF4, SAT2, TUBB8, ACAP2, CDK4, XRCC3, MPHOSPH6, STX4, PNP, SUMO2, PDAP1, ETFRF1, ZNF613, DPY30, SKP2,
JMJD6, SART1, PIGP, GSTA5, ZNF730, ANP32A, HMSD, PDCL2, AMY1B, DNAJC9, EPC2, NDUFA1, TGIF2-RAB5IF, PSMC5, KCTD9, PGBD3, WFDC13, WFDC9, MED19, EIF4G1, RMI1, CTPS1, TVP23C-CDRT4, SHOC2, TNP1,
ZMYND8, SASS6, ARL4A, ERI1, MRPS33, YEATS4, PDIA5, FTH1, PRDX3, CHD2, TCERG1, TM2D3, HYLS1, KIF14, MRPS25, ARPC1A, TCF7L2, TMEM50A, RAD51D, KRTAP4-8, ZNF14, ABRAXAS1, CLECL1, MCMDC2, ACO2,
DCTN4, CTAGE9, DNMT1, NDUFS8, SCAP, AK9, CCDC152, BIRC8, ORC5, BLTP3B, RAD54B, HYDIN, XKR9, PIK3C3, CTNNB1, PHF10, STYX, CD86, RFK, ZNF69, CCDC174, VTI1B, MBTPS1, NDUFS5, KRTAP10-6,
UTP23, GPR160, MED29, ZSCAN4, GABPB1, KRAS, NAE1, CCNC, CCDC178, ISCA1, EIF2B1, GTF2H3, HUS1, MTRF1, C8orf44, SKAP2, AP3B1, KRTAP5-8, ELP5, UGT1A5, SPRR2G, BFAR, KANSL1, POLR2M, EIF4H,
ZMAT5, ACIN1, RCHY1, NDUFA5, TMED2, TMEM168, ALG10, SKIL, DIDO1, IMPDH2, WDR93, TBP, ENAH, ZNF559, TAF8, HIGD1A, ROCK1, CEP192, BUD13, HBS1L, TCEAL7, ZC2HC1A, SOD2, PPP2R3C, ARPIN-AP3S2,
RFC1, GKAP1, CSTA, HSF2BP, TIMM23, RFPL4A, ZMAT2, MRS2, ARHGEF25, FAS, ATP6V0E1, NT5C3A, CAMK1D, CDCA3, CXCL8, TRAPPC6B, MYBL2, BDP1, NEK2, TTC7A, GYPE, VPS4B, MMS19, HEATR3
